Curated gene-disease associations, Comparative Toxicogenomics Database
Organism: Homo sapiens
Each line gives the genes, then the name.

POLR1D (OMIM 613717) -> TREACHER COLLINS SYNDROME 2
FUS (OMIM 614782) -> TREMOR, HEREDITARY ESSENTIAL, 4
TENM4 (OMIM 616736) -> TREMOR, HEREDITARY ESSENTIAL, 5
DLX3 (OMIM 190320) -> TRICHODENTOOSSEOUS SYNDROME
ERCC2 (OMIM 601675) -> TRICHOTHIODYSTROPHY 1, PHOTOSENSITIVE
ERCC3 (OMIM 616390) -> TRICHOTHIODYSTROPHY 2, PHOTOSENSITIVE
GTF2H5 (OMIM 616395) -> TRICHOTHIODYSTROPHY 3, PHOTOSENSITIVE
RNF113A (OMIM 300953) -> TRICHOTHIODYSTROPHY 5, NONPHOTOSENSITIVE
GTF2E2 (OMIM 616943) -> TRICHOTHIODYSTROPHY 6, NONPHOTOSENSITIVE
OPN1SW (OMIM 190900) -> TRITANOPIA
UMOD (OMIM 162000) -> TUBULOINTERSTITIAL KIDNEY DISEASE, AUTOSOMAL DOMINANT 1
SEC61A1 (OMIM 617056) -> TUBULOINTERSTITIAL KIDNEY DISEASE, AUTOSOMAL DOMINANT 5
BAP1 (OMIM 614327) -> TUMOR PREDISPOSITION SYNDROME 1
POT1 (OMIM 615848) -> TUMOR PREDISPOSITION SYNDROME 3
TBC1D4 (OMIM 616087) -> TYPE 2 DIABETES 5
CYP1A1 (PMID 26988683); GCG (PMID 7359351) -> Tachycardia, Sinus
CACNA1D (PMID 26831068) -> Tachycardia, Supraventricular
NOS2 (PMID 25101153) -> Takayasu Arteritis
ABCA1 (PMID 10431236, 11476965, 17710129) -> Tangier Disease
CDK5 (PMID 26945731); GSK3B (PMID 26945731); MAPT (PMID 10604746, 11889249, 14595660, 24556215, 27569447) -> Tauopathies
HEXA (PMID 11392526) -> Tay-Sachs Disease
GM2A (OMIM 272750) -> Tay-Sachs Disease, AB Variant
ACVRL1 (PMID 20135064); ENG (PMID 15115879, 20135064); GDF2 (PMID 26801773) -> Telangiectasia, Hereditary Hemorrhagic
HRH1 (PMID 32061592) -> Telangiectasis
INS (PMID 18948358); SHANK3 (PMID 16284256) -> Telomeric 22q13 Monosomy Syndrome
KCNH1 (PMID 25420144) -> Temple-Baraitser Syndrome
COMT (PMID 25218601) -> Temporomandibular Joint Disorders
CHSY1 (OMIM 605282) -> Temtamy preaxial brachydactyly syndrome
C12ORF57 (OMIM 218340) -> Temtamy syndrome
SH3PXD2B (OMIM 249420) -> Ter Haar syndrome
AHR (PMID 36093370); SOX17 (PMID 24154490); TREM2 (PMID 39288838) -> Teratogenesis
CNNM2 (PMID 23027747) -> Tetany
WNT3 (OMIM 273395) -> Tetra-amelia autosomal recessive
FGFR3 (PMID 19855393) -> Thanatophoric Dysplasia
FGFR3 (OMIM 187600) -> Thanatophoric Dysplasia, Type I
FGFR3 (OMIM 187601) -> Thanatophoric dysplasia, type 2
SERPINA1 (PMID 17659342) -> Thiamine Deficiency
SLC19A2 (OMIM 249270) -> Thiamine responsive megaloblastic anemia syndrome
TPMT (OMIM 610460) -> Thiopurine S methyltranferase deficiency
SMARCA4 (PMID 26343384); SOX2 (PMID 26343384) -> Thoracic Neoplasms
